# SOX7 (SRY-box transcription factor 7)

Organism: Homo sapiens
Source: ChEA3 tissue library, circulatory
Content: genes co-expressed with the factor in samples of this tissue

Co-expressed genes (300):
HHEX, ESAM, AC255361.1, ZNF618, PRKD2, GIT1, ERG, SEC14L1, NOL4L, BEND7, ZMYND8, MERTK, GATA2, CDH5, HOXA9, BCL6B, FGD5, IGF2BP1, ARHGAP17, CLEC1A, S1PR1, SPNS2, SH2B3, CCNJ, ROBO4,
RHOJ, LATS2, ARHGEF15, FKBP1A, EGFL7, PEAR1, SHROOM2, CCDC88C, REPIN1, FAM43A, RASIP1, PROSER1, CPPED1, NOTCH1, TRIM5, HOXA4, STYK1, TSPAN14, ZCCHC18, MANSC1, FERMT3, GMPR, HMGA1, NRROS, TRIM25,
TAL1, WASF2, CCNJL, LYL1, ACIN1, PDGFB, BEX4, PLAGL2, TAMALIN, FBLIM1, DMTN, GRIK4, DENND4B, TGFBRAP1, PARP12, TMEM88, SHE, HSPG2, FAM107B, MFNG, ADGRG1, ADCY4, VWF, TIE1, ARAP3,
ANKHD1-EIF4EBP3, KHSRP, ADAM15, ZNF438, SH2D3C, PXN, RTL10, MAPRE2, NOS3, MEX3A, RAPGEF1, CLEC9A, COL18A1, SLC5A4, NHSL2, MYCT1, EHD4, WWC3, LGALS9, PTBP1, ELF4, INPP1, IFI16, PHACTR4, PRXL2A,
CSNK2A2, SLC29A1, GNAI2, CARD8, ZC3H4, HOXD4, DCAF12L1, HOXA7, RIPOR1, FAM171A1, ECSCR, TSPAN18, UBQLN4, FBXL7, LRRC8C, CASC3, RP11-456N14.6, PTPN23, CLEC14A, CASP7, MBD6, HOXA2, SNCA, CMIP, PECAM1,
MAP3K11, CTBP2, SOX18, MAML3, TMEM39B, MYD88, PRMT2IP, RRP1B, GPR143, STX3, GLYR1, PLPBP, CSRNP2, SAP130, CRAMP1, EPHA2, PRICKLE1, MTUS1, FRMD4B, KDR, DOCK6, PBX2, SCARF1, NBEAL2, ECE1,
ZCCHC3, BAZ2A, RGS12, NR3C2, ATXN2L, SLC45A3, PLXNA2, CCM2L, BMP4, AC009336.19, DAB2IP, TXNRD2, TIPE1, HOXA10, ADGRL4, ZCCHC2, C1orf115, LRRC70, UBE2Q1, KIAA1671, SKAP2, PARVB, ELK3, HOXD1, HOXA11,
SMARCA4, CYP1A1, MDFI, HNRNPUL1, CD274, MON1B, TCN2, LAP3, RAB15, TMEM140, PITPNA, MAP2, PRR29, SELENON, C1orf226, CAVIN2, ARHGAP23, MARCKSL1, GIMAP1, ICAM2, FAM222B, ENG, TP53, GRAP, NRARP,
HOXA5, MYO6, BCAR1, ATXN1L, YTHDF2, CYP26A1, IL4I1, SLC67A1-AS, LUZP1, KDM2A, SIPA1, ISL1, LARP1, ODAD2, MYRIP, EXOC6, EPHB2, GABRR2, WDFY4, EIF4G2, HTR1B, USHBP1, ZNF521, ARHGAP29, MYO5C,
NUP62, ALDH1A2, MYEF2, TXNDC5, SMARCD1, ASH2L, LAMB1, PALMD, FLI1, RGL2, TRAF7, ACR, VIP, TRIM47, ZSCAN16, TGIF2, SHISA5, HOXD8, CARD10, SEMA6B, PRKACB, L3MBTL3, BRD3, KIAA1549, MMRN2,
RANBP10, BMP6, LYPD6, RBMS2, DCHS1, TMEM255B, TTLL5, LRRC8A, RNF44, RP11-33O4.2, HOXB3, ZBTB39, CD93, TMCC3, CS, FAM78A, MDK, HLA-E, HHIP, ABCA3, SLAIN1, OR1L8, HOXA1, THSD1, PRKCE,
PLCG1, LBR, PIK3C2B, NOTCH4, RPH3AL, LDLRAD3, RP13-104F24.1, BMX, ARHGAP27, ZBED3, SEMA6C, NFATC2, IP6K1, PATZ1, GIMAP2, CTCF, ANKRD33, ST6GAL1, USP18, SH3TC1, CYRIA, EDN1, ARVCF, ZNF496, PRCP
